Organism: Homo sapiens
Source: Rat Genome Database disease ontology annotations
Evidence codes: EXP inferred from experiment; IAGP association of genotype and phenotype

Genes annotated directly (6):
- IFNA2 (interferon alpha 2): EXP from CTD PMID:12810204
- NF1 (neurofibromin 1): IAGP from ClinVar PMID:11292340
- NOS1 (nitric oxide synthase 1): EXP from CTD PMID:18030227
- NOS3 (nitric oxide synthase 3): EXP from CTD PMID:18030227
- TNXB (tenascin XB): IAGP from ClinVar PMID:25741868
- ZC4H2 (zinc finger C4H2-type containing): IAGP from ClinVar PMID:25741868

Disease: intestinal perforation
Opening or penetration through the wall of the INTESTINES.
Identifier: DOID:2074
Synonyms: intestinal perforations; perforation of intestine
Parent terms: is a intestinal disease
